Organism: Homo sapiens
Source: CellMarker 2.0
Tissue: Bone marrow
Condition: normal

Marker genes (2):
- GNLY (granulysin): experiment (PMID 35260165)
- NKG7 (natural killer cell granule protein 7): experiment (PMID 35260165)

Cell type: CD34+ pre-T cell, Bone marrow
Papers: Hematopoietic differentiation is characterized by a transient peak of entropy at a single-cell level. BMC biology 2022 (PMID 35260165)
